Organism: Homo sapiens
Source: DSigDB
Evidence: approved drug, PubChem bioassay activity

Targets (3):
- HIF1A (hypoxia inducible factor 1 subunit alpha): Potency 0.2239 uM
- MAPT (microtubule associated protein tau): Potency 12.5893 uM
- HPGD (15-hydroxyprostaglandin dehydrogenase): Potency 14.1254 uM; Potency 15.8489 uM

Compound: sulfasalazine
